Organism: Homo sapiens
Source: miEAA, miRTarBase mature

microRNAs (9):
hsa-miR-1323, hsa-miR-188-3p, hsa-miR-335-5p, hsa-miR-3977, hsa-miR-4263, hsa-miR-532-3p, hsa-miR-548c-3p, hsa-miR-548o-3p, hsa-miR-6885-3p

microRNA set: SCN9A
